GO term: oxidoreductase activity, acting on the CH-NH2 group of donors, NAD or NADP as acceptor
Species: Homo sapiens
Database: Gene Ontology annotations
Description: Catalysis of an oxidation-reduction (redox) reaction in which a CH-NH2 group acts as a hydrogen or electron donor and reduces NAD+ or NADP.
Identifier: GO:0016639
Parent terms: is a oxidoreductase activity, acting on the CH-NH2 group of donors
Child terms with annotated genes: amino-acid dehydrogenase [NAD(P)+] activity (3)
Aspect: molecular function
Evidence codes: IEA electronic annotation

Genes annotated directly (2):
- GLUD1 (glutamate dehydrogenase 1): enables, IEA
- GLUD2 (glutamate dehydrogenase 2): enables, IEA

Further genes annotated to more specific terms (1):
ASPDH
